Organism: Homo sapiens
Source: Harmonizome dataset DisGeNET Gene-Disease Associations
Set type: disease
Association: gene-disease associations curated from genetic association studies
Measurement: genetic association by data aggregation from genome-wide association and other genetic association studies

Genes (22):
- ABCA2 (ATP binding cassette subfamily A member 2)
- AKAP5 (A-kinase anchoring protein 5)
- ARSD (arylsulfatase D)
- CAMKMT (calmodulin-lysine N-methyltransferase)
- CLN6 (CLN6 transmembrane ER protein)
- COA7 (cytochrome c oxidase assembly factor 7)
- CSAD (cysteine sulfinic acid decarboxylase)
- DCD (dermcidin)
- DISC1 (DISC1 scaffold protein)
- DNMT3B (DNA methyltransferase 3 beta)
- FGFR2 (fibroblast growth factor receptor 2)
- OGG1 (8-oxoguanine DNA glycosylase)
- OSR1 (odd-skipped related transcription factor 1)
- PTEN (phosphatase and tensin homolog)
- RBM12 (RNA binding motif protein 12)
- RNH1 (ribonuclease/angiogenin inhibitor 1)
- SAR1A (secretion associated Ras related GTPase 1A)
- SHANK1 (SH3 and multiple ankyrin repeat domains 1)
- SMG8 (SMG8 nonsense mediated mRNA decay factor)
- TGFBI (transforming growth factor beta induced)
- TGFBR2 (transforming growth factor beta receptor 2)
- ZFYVE9 (zinc finger FYVE-type containing 9)

Gene set: Developmental Coordination Disorder
A specific developmental disorder that involves disordered motor skills where coordinated muscle movement is impaired. (Human Disease Ontology, DOID_9923)
Link: https://www.disgenet.org/browser/0/1/0/C0011757
